Organism: Homo sapiens
Source: ChEA3 tissue library, ovary
Content: genes co-expressed with the factor in samples of this tissue

Co-expressed genes (300):
CER1, VAT1L, POU5F1, GET1P1, HES3, PRTG, PMEL, TUBB2B, OTX2, WNT8A, RP11-486M3.3, VRTN, RP1-302G2.5, FGFBP3, WNT10B, COL2A1, SPSB4, TUBB2A, GHRH, RP11-640N20.9, ZIC2, RP11-241F15.9, EDNRB, RP11-318G8.1, NR6A1,
RP11-132A1.6, RP11-29O6.2, GBX2, ZSCAN10, PAMR1, ART5, TAC3, MLN, NES, SLC2A3, RP11-83M16.4, CNTNAP2, TRIM71, TEX13B, WNT1, TCEAL7, GIP, NMNAT1P3, SOX21, RP11-119H12.3, GYG2, TAGLN3, GABBR1, KRTAP13-4, NKX1-2,
GLIPR1L1, CST11, MVD, SOX2, LHX2, RPL3P13, CLYBL, ARID3B, XKR8, PFKFB4, DRAXIN, RPL39P38, EEF1A1P41, RAC3, RAB28P4, SBK2, RP11-168A11.4, EXOC3L1, RP11-712C19.1, HAUS4, MUSTN1, SLC35F1, H2BW1, AC090774.2, SEMA6A,
AMELY, SLC7A3, CDX1, XPNPEP1, TRAJ49, TRAPPC13P1, RPS3AP6, VN1R46P, DBX1, LARP7, ERICH2, TPT1P7, RPL21P126, SNX18P8, EPO, OLIG3, RP11-585F1.8, RP11-281J9.1, RP11-432M8.13, GDPD2, FDPSP6, ASMTL, RP11-416H1.1, AC104306.4, RP11-732A19.1,
RP11-303G3.6, RBPMS, ARHGEF25, RP4-798A17.5, RP11-586D5.3, RP4-669L17.8, GALR3, DACT1, SP5, FSD1, MAD2L2, AC007881.4, CTB-88F18.3, MMS19, RP11-216P16.6, CTD-2007H13.1, VCX3A, CTB-50L17.10, RP11-533K9.3, RND2, NPIPB11, ATP1B3P1, FDFT1, DEFB134, RMI2,
SALL4, RP11-565J7.1, RP11-591L14.1, C8orf58, SNRPN, AC087163.3, PRDM14, RP11-302K17.3, PODXL, NPM1P17, SALL1, OR7E101P, SALL2, RPL23AP28, SOX3, RP11-227H15.7, VCX2, RP11-69M1.1, VCX, FTH1P14, CLDN6, RPL19P13, JAM3, FKBP1B, SLC26A6,
PIM1, MDK, NASP, ZNF581, PUDP, RPS12P21, TTYH1, RSL24D1P11, RP11-435I10.3, RP11-277E18.2, RP11-284H12.1, CTNNBIP1, AC009477.7, AC018641.7, SLC29A1, RP11-325O24.1, CFDP1, CYCSP42, COL26A1, RPLP0, RP11-175E9.2, GH2, RP11-250H24.2, CRABP1, BLMH,
PDLIM7, NKX6-1, BACC1, JPH4, RP11-344N17.6, CIB2, RBPMS2, CA11, KLHDC3, RP11-744K17.3, MMP23A, XXBAC-B476C20.10, HDAC3, LL0XNC01-240C2.1, NRBP1, CERS1, COPG2, RPL21P38, APBB1, ADAM23, RP1-199H16.6, RP11-11L12.2, PIH1D1, AF038458.4, TUBB2BP1,
ERCC2, ABC13-48559800H2.2, PLPP7, CTD-2312P21.1, ERG28, RP3-477M7.6, CNN2, LARGE1, AC073325.2, RP11-295H24.3, RP11-672A2.7, RP11-753E22.2, AC012314.1, AC012314.2, AC012314.3, AC012314.4, AC012314.5, AC012314.6, MYL6B, RP11-340I6.4, RPS3AP23, PKDCC, TMSB15A, RP11-88H1.1, RP11-489M13.2,
BEND5, KPTN, SAP18P1, LUC7L, GAP43, CALM3, RP5-831C21.1, RAB28P2, NT5C3B, RPS23P10, SFRP2, FGF11, FRAT2, CHD1L, RPL23AP4, AC009474.2, CDC34, AC092933.3, RP3-431C21.1, FIGNL2, RPSA2, VCX3B, APOBEC3AP1, RCOR2, HNRNPCP9,
SLC25A1, GLOD4, LTA4H, DNMT3B, NANOS2, TPMTP4, RP11-54O7.10, ESRRAP2, TSPAN18, MIR1915HG, RP11-34P13.15, ARHGEF4, FZD7, FAM218BP, PTGES3L-AARSD1, RPL39P33, MTFP1, CNIH2, CSRP2, BCL2L12, RPL31P35, RP11-753E22.3, REEP2, STRA6, AC016727.3,
AGPAT4, HDAC5, FYN, PAX3, POLR1D, KARS1P2, GINS2, RP11-568J23.7, COX7A2P1, SUMO2P5, NOP53, RP11-155G14.5, CTC-224D3.1, CDRT4, RPL13A, RP11-307O1.1, RPLP1, RP11-267M23.7, ENPP7P11, RPL35AP3, RP5-984P4.1, TEDC2, AVP, AC009120.3, RP11-392E22.5

Transcription factor: LIN28A (lin-28 RNA binding posttranscriptional regulator A)
